# Conserved oligomeric golgi complex (COG)

Organism: Drosophila melanogaster
Source: FlyBase gene groups

Members (8):
Cog1, Cog2, Cog3, Cog4, Cog6, Cog7, Cog8, fws

Identifier: FBgg0000467
Parent terms: subgroup of Complex associated with tethering containing helical rods (CATCHR)
